PMC2857176__F3
Homo sapiens, Harmonizome dataset PFOCR Pathway Figure Associations 2023

Map of selected p53 pathway-associated genes that harbor known or potential functional SNPs (octagon-shaped boxes) and their closely interacting genes (rectangular boxes) (Pathway Figure Optical Character Recognition, )

Study: PMC2857176
Link: https://pfocr.wikipathways.org/figures/PMC2857176__F3.html
Set type: pathway

Genes (10):
TP73, MDM4, CASP7, TP53, CDK2, ATM, FAS, CDK4, MYC, MDM2
